positive regulation of mitotic cell cycle spindle assembly checkpoint (GO:0090267)
Mus musculus, miEAA, GO Annotations indirect mature

microRNAs (36):
mmu-miR-1187, mmu-miR-1195, mmu-miR-1198-5p, mmu-miR-1199-5p, mmu-miR-138-5p, mmu-miR-1896, mmu-miR-204-5p, mmu-miR-24-3p, mmu-miR-290a-5p, mmu-miR-292a-5p, mmu-miR-297a-5p, mmu-miR-297b-5p, mmu-miR-297c-5p, mmu-miR-298-5p, mmu-miR-301b-3p, mmu-miR-3082-5p, mmu-miR-3089-5p, mmu-miR-3106-5p, mmu-miR-363-5p, mmu-miR-466a-5p, mmu-miR-466d-5p, mmu-miR-466e-5p, mmu-miR-466i-5p, mmu-miR-466k, mmu-miR-466l-5p,
mmu-miR-466p-5p, mmu-miR-5101, mmu-miR-511-3p, mmu-miR-5110, mmu-miR-5119, mmu-miR-5135, mmu-miR-546, mmu-miR-706, mmu-miR-709, mmu-miR-876-5p, mmu-miR-881-3p
